cell leading edge
Homo sapiens, Gene Ontology annotations

The area of a motile cell closest to the direction of movement.

Identifier: GO:0031252
Synonyms: front of cell; leading edge of cell
Parent terms: is a cellular anatomical structure
Child terms with annotated genes: ruffle (191); lamellipodium (212); leading edge membrane (189); growth cone leading edge (1); leading edge of lamellipodium (3)
Aspect: cellular component
Further genes annotated only to more specific terms: 382
Evidence codes: IBA biological aspect of ancestor; IDA direct assay; IEA electronic annotation; IGI genetic interaction; ISS sequence or structural similarity

Genes annotated directly (35):
- ARF1 (ARF GTPase 1): located in, IDA PMID:22573891
- CADM4 (cell adhesion molecule 4): located in, IDA (part of endothelial cell) PMID:25893857
- CAPRIN1 (cell cycle associated protein 1): located in, IDA PMID:28733330
- CARMIL1 (capping protein regulator and myosin 1 linker 1): located in, IDA PMID:19846667
- CARMIL2 (capping protein regulator and myosin 1 linker 2): located in, IDA PMID:26466680
- CD2AP (CD2 associated protein): is active in, IBA
- CDC42 (cell division cycle 42): is active in, IEA
- CDC42BPG (CDC42 binding protein kinase gamma): located in, IDA PMID:15194684
- CLASP2 (cytoplasmic linker associated protein 2): located in, IDA (part of epithelial cell) PMID:24859005
- CORO1B (coronin 1B): located in, IDA PMID:16027158; IDA PMID:17456547
- CXCR4 (C-X-C motif chemokine receptor 4): located in, IDA PMID:12421915
- DDX3X (DEAD-box helicase 3 X-linked): located in, IDA PMID:28733330
- DOCK8 (dedicator of cytokinesis 8): is active in, IBA | located in, IEA
- DPP9 (dipeptidyl peptidase 9): part of, IDA PMID:25486458
- DST (dystonin): located in, IDA PMID:19403692; IEA
- DUOX1 (dual oxidase 1): located in, IGI with DUOXA1 PMID:19339556; IEA
- DUOX2 (dual oxidase 2): located in, IGI with DUOXA2 PMID:19339556; IEA
- DUOXA1 (dual oxidase maturation factor 1): located in, IGI with DUOX1 PMID:19339556
- DUOXA2 (dual oxidase maturation factor 2): located in, IGI with DUOX2 PMID:19339556
- FIGNL2 (fidgetin like 2): located in, IDA PMID:25756798
- GBF1 (golgi brefeldin A resistant guanine nucleotide exchange factor 1): located in, IDA PMID:22573891
- HDAC6 (histone deacetylase 6): located in, IDA PMID:12024216
- ITGB4 (integrin subunit beta 4): located in, IDA PMID:19403692
- JMY (junction mediating and regulatory protein, p53 cofactor): located in, IDA PMID:19287377
- LDB1 (LIM domain binding 1): located in, ISS; IEA
- LMO4 (LIM domain only 4): located in, ISS; IEA
- MYH9 (myosin heavy chain 9): located in, IDA PMID:12421915
- PABPC1 (poly(A) binding protein cytoplasmic 1): located in, IDA PMID:28733330
- PAFAH1B1 (platelet activating factor acetylhydrolase 1b regulatory subunit 1): colocalizes with, ISS | located in, IEA
- PHLDB2 (pleckstrin homology like domain family B member 2): located in, IDA (part of epithelial cell) PMID:24859005
- RIPOR1 (RHO family interacting cell polarization regulator 1): located in, IDA PMID:25588844
- SCRIB (scribble planar cell polarity protein): colocalizes with, IDA PMID:18716323
- SH3BP1 (SH3 domain binding protein 1): located in, IDA PMID:21658605
- SHTN1 (shootin 1): is active in, IBA | located in, ISS; IEA
- SLK (STE20 like kinase): located in, ISS; IEA

Genes annotated directly: located in, IEA (23):
ABI1, ABL1, ARHGAP1, ARPC2, ARPC3, CCDC88A, CFL1, CORO1A, CYFIP1, DCTN1, EPB41L5, FSCN1, IQGAP1, IQGAP2, KDF1, MACF1, NDEL1, PRKCI, RAPH1, SSH1, STON1, TUBG1, VIM

Genes annotated directly: located in, ISS (6):
AAK1, BCAS3, CDC42BPA, CDC42BPB, LDB2, OCLN
